# positive regulation of nuclear cell cycle DNA replication

Organism: Drosophila melanogaster
Source: Gene Ontology annotations
Aspect: biological process
Evidence codes: IBA biological aspect of ancestor; ISS sequence or structural similarity

Any process that activates or increases the frequency, rate or extent of the DNA-dependent DNA replication that occurs in the nucleus of eukaryotic organisms as part of the cell cycle.

Genes annotated directly (2):
- CG31612 (uncharacterized protein): involved in, ISS
- chif (chiffon): involved in, IBA

Identifier: GO:0010571
Synonyms: positive regulation of DNA replication involved in S phase; positive regulation of DNA replication involved in S-phase
Parent terms: is a regulation of nuclear cell cycle DNA replication; is a positive regulation of cell cycle process; is a positive regulation of DNA-templated DNA replication
Regulates: positively regulates nuclear DNA replication
